Organism: Homo sapiens
Source: Harmonizome dataset Pathway Commons Protein-Protein Interactions
Set type: interacting protein
Association: protein-protein associations from low-throughput or high-throughput protein-protein interaction data
Measurement: association by data aggregation

Genes (94):
ACADM ADH5 ADNP ARID4A ARID4B ARID5B BBX BCL11A BCL11B BEND3 BRMS1 BRMS1L CDK2AP1 CDK2AP2 CDYL CHD3 CHD4 CSNK2A1 CSNK2B CTBP1 DNTTIP1 EHMT1 EHMT2 EMSY ESD
GATAD1 GATAD2A GATAD2B GSE1 HDAC1 HDAC2 HDIP1 HMG20A HMG20B IDH2 IKZF1 IKZF2 ING1 ING2 KDM1A KDM5A KPNA1 KPNA3 KPNA4 KPNA6 MBD2 MBD3 MIDEAS MIER1 MIER2
MTA1 MTA2 MTA3 PFDN2 PFDN5 PFDN6 PHF12 PHF21A PWWP2A RB1 RBBP4 RBBP7 RCOR1 RCOR2 RCOR3 RERE RREB1 SAP130 SAP30 SAP30L SIN3A SIN3B SINHCAF SUDS3 SUMO1
TBL1XR1 TNRC18 TRERF1 TRMT61A VBP1 WDR5 WIZ ZBTB2 ZMYM2 ZMYM3 ZMYND8 ZNF217 ZNF512B ZNF516 ZNF521 ZNF592 ZNF609 ZNF687 ZNF827

Set: MIER3
mesoderm induction early response 1, family member 3.  (NCBI Entrez Gene Database, 166968)
Link: http://www.ncbi.nlm.nih.gov/gene/166968
